# increased susceptibility to Retroviridae infection

Organism: Mus musculus
Source: Mouse Genome Informatics, Mammalian Phenotype annotations of single-gene genotypes

increase in the likelihood that an organism will develop ill effects from infection with a Retroviridae virus or from components of or toxins produced by a Retroviridae virus

Genes whose perturbation gives this phenotype (11):
- Apobec3 (apolipoprotein B mRNA editing enzyme, catalytic polypeptide 3): Apobec3<Gt(XN450)Byg>/Apobec3<Gt(XN450)Byg> PMID:17259974; Apobec3<Gt(XN450)Byg>/Apobec3<Gt(XN450)Byg> PMID:18772436
- Bst2 (bone marrow stromal cell antigen 2): Bst2<tm1.1Bsz>/Bst2<tm1.1Bsz> PMID:22025715
- Cgas (cyclic GMP-AMP synthase): Cgas<tm1d(EUCOMM)Hmgu>/Cgas<tm1d(EUCOMM)Hmgu> PMID:29871919
- Ifi207 (interferon activated gene 207): Ifi207<em1(IMPC)Wtsi>/Ifi207<em1(IMPC)Wtsi> PMID:38860764; Ifi207<em1(IMPC)Wtsi>/Ifi207<+> PMID:38860764
- Mst1r (macrophage stimulating 1 receptor (c-met-related tyrosine kinase)): Mst1r<Fv2-s>/Mst1r<Fv2-s> PMID:5798244; Mst1r<Fv2-s>/Mst1r<Fv2-s> PMID:13892780; Mst1r<tm2(Mst1r*)Sew>/Mst1r<tm2(Mst1r*)Sew> PMID:17008558
- Nfe2 (nuclear factor, erythroid derived 2): Nfe2<tm1Sho>/Nfe2<+> PMID:11113182
- Rmcf (resistance to MCF virus): Rmcf<s>/Rmcf<s> PMID:6306133
- Samd9l (sterile alpha motif domain containing 9-like): Samd9l<tm1Homy>/Samd9l<tm1Homy> PMID:24029230; Samd9l<tm1Homy>/Samd9l<+> PMID:24029230
- Samhd1 (SAM domain and HD domain, 1): Samhd1<tm1.2Crs>/Samhd1<tm1.2Crs> PMID:23872947; Samhd1<tm2.2Crs>/Samhd1<tm2.2Crs> PMID:23872947
- Sting1 (stimulator of interferon response cGAMP interactor 1): Sting1<gt>/Sting1<gt> PMID:29871919; Sting1<gt>/Sting1<gt> PMID:38860764
- Xpr1 (xenotropic and polytropic retrovirus receptor 1): Xpr1<Sxv>/Xpr1<Sxv> PMID:2991590

Further genes annotated to more specific terms (1):
- Cxcr4 (C-X-C motif chemokine receptor 4)

Identifier: MP:0020934
Parent terms: is a increased susceptibility to Ortervirales infection; is a abnormal susceptibility to Retroviridae infection
Child terms with annotated genes: increased susceptibility to Retroviridae infection induced morbidity/mortality (1)
